Disease: xeroderma pigmentosum group C
Species: Mus musculus
Database: Alliance of Genome Resources disease annotations
Description: A xeroderma pigmentosum characterized by increased propensity to develop malignant melanoma that has material basis in mutation in the XPC gene on chromosome 3p25.
Identifier: DOID:0110844
Synonyms: Xeroderma Pigmentosum, Complementation Group C; xeroderma pigmentosum III; XP3; XPC; XPCC; XP group C
Parent terms: is a xeroderma pigmentosum
Evidence codes: IEA electronic annotation; TAS traceable author statement

Associated genes (1):
- Xpc (xeroderma pigmentosum, complementation group C): implicated, TAS (Xpc<tm1Brd>) PMID:7675084 | implicated via orthology, IEA based on XPC (Hsa)
